# lytic vacuole membrane

Organism: Saccharomyces cerevisiae S288C
Source: Gene Ontology annotations
Aspect: cellular component
Evidence codes: IEA electronic annotation

The lipid bilayer surrounding a lytic vacuole and separating its contents from the cytoplasm of the cell.

Genes annotated directly (1):
- YPQ2 (Ypq2p): located in, IEA

Further genes annotated to more specific terms (224):
DPP1, CVM1, PPN2, TFS1, RSN1, PIN2, EGH1, VMA2, PHS1, YVC1, CDC42, YGL114W, YPT10, VMA16, IVY1, SCH9, ICY1, YCR023C, MNT2, ZRT3, YLR001C, IML1, AVT7, VSB1, SMF3,
FAT1, VOA1, PMC1, HES1, ATG22, PFA3, PMP2, KTR1, PEP8, SEC9, VTC1, PEP5, VMA13, YJR124C, MCH1, UIP3, YOL075C, DIP5, CTR2, VPS30, FCY2, YPR170W-B, TOR2, YBT1, VBA2,
RTC5, CIN10, KTD1, GDT1, MAM3, PER1, YNL234W, AVT5, YPQ1, VAM7, ENV7, VPS41, GTR1, TPO3, EGO2, OPY2, VPS68, MON1, CCC1, ITR1, VPS38, SLM4, CDC55, RCR2, SSO1,
AVT3, VAC17, SMA2, YNR061C, RMD1, KOG1, TPO1, YKT6, MSB3, YDL199C, SEC17, PPN1, KRE2, FRE8, YPT52, VVS1, DAP2, ADP1, VBA1, VMA10, VPS1, YML018C, VAM10, VPS3, VTC4,
VPS35, YCK3, SNA3, RHO5, YCX1, VTI1, SEC24, PIB1, TCO89, MMS2, VHC1, SYG1, VMA1, YPL162C, SNA2, ERV2, TMN2, ATG14, AVT6, BSD2, SSA1, GMC1, FAB1, YPT7, UGA4,
NCR1, FEN2, BPT1, NYV1, COT1, KTR3, VAM3, VPS60, AVT4, VMA6, VNX1, PEP3, VMA4, COS4, TPO2, VPH1, VAC8, VAC14, COS1, LSB6, YMR155W, PHO8, UBC13, VTC2, FTH1,
EMP47, TEF2, RHO1, PIB2, VBA3, TOR1, VPS73, INP54, VPS33, ATG18, YPK9, SNA4, AGP2, FMP42, YLR297W, SCP160, VMR1, VMA11, VAM6, PFF1, GTR2, NFT1, MCH4, VPS16, EMP70,
YDC1, AMS1, AKR2, SFH5, FRE6, AVT1, SUR1, MEH1, RTC2, VMA8, TMS1, NHX1, VPS62, PHO91, FIG4, YJL163C, VPS15, YCF1, MNR2, VMA7, AIT1, SSA2, VLD1, STV1, TEF1,
TAG1, VBA4, FUN26, CSC1, VTC3, VCX1, YNL115C, VMA3, ATG8, VAC7, ATG21, PEP12, MYO2, MTC5, BPH1, TPO4, FET5, VPS34, VTC5, SNX3, VMA5, ZRC1, VMA9, HSV2

Identifier: GO:0098852
Parent terms: is a vacuolar membrane; part of lytic vacuole
Child terms with annotated genes: fungal-type vacuole membrane (225)
